Gene list: CORONARY HEART DISEASE
Species: Homo sapiens
Database: Enrichr library GWAS Catalog 2025
Set type: genes mapped to variants associated with a trait
Resource: https://www.ebi.ac.uk/gwas

Genes (67):
APOA1, MORF4L1, TCF21, CYP17A1, RASD1, PDGFD, LIPA, FN1, GUCY1A1, ABO, HNF1A, CXCL12, CELSR2, ACAD10, ZPR1, MYL2, ZC3HC1, GIP, WDR35, NT5C2, WDR12, ATP2B1, UBE2Z, COL4A2, FNDC1,
LPA, HLA-C, ADAMTS7, PEMT, SNF8, HHIPL1, ATP5MC1, SMAD3, COL4A1, FHL5, HECTD4, SMG6, SRR, MTAP, MRPS6, CNNM2, VEGFA, PSRC1, APOC3, CDKN2B, CUX2, ALDH2, TTC32, PLPP3, PPP1R12B,
PHACTR1, JCAD, MTHFD1L, SLC22A3, MRAS, BTNL2, PCSK9, APOA5, LDLR, SORT1, TSBP1, ANKS1A, SH2B3, MIA3, FLT1, CDKN2A, APOA4
